Organism: Homo sapiens
Source: miEAA, miRPathDB GO Molecular function mature

microRNAs (29):
hsa-let-7b-5p, hsa-miR-103a-3p, hsa-miR-107, hsa-miR-125a-5p, hsa-miR-149-5p, hsa-miR-186-5p, hsa-miR-195-5p, hsa-miR-218-5p, hsa-miR-31-3p, hsa-miR-323a-3p, hsa-miR-325, hsa-miR-340-5p, hsa-miR-34a-5p, hsa-miR-370-3p, hsa-miR-3908, hsa-miR-412-3p, hsa-miR-424-5p, hsa-miR-4708-3p, hsa-miR-497-5p, hsa-miR-615-3p, hsa-miR-6165, hsa-miR-628-3p, hsa-miR-652-3p, hsa-miR-6754-3p, hsa-miR-6837-3p,
hsa-miR-6838-5p, hsa-miR-7112-5p, hsa-miR-7158-3p, hsa-miR-99a-5p

microRNA set: miRNA binding
